Organism: Homo sapiens
Source: Alliance of Genome Resources disease annotations
Evidence codes: IEA electronic annotation

Associated genes (2):
- DGKD (diacylglycerol kinase delta): implicated via orthology, IEA based on Dgkd (Mmu)
- GABRB3 (gamma-aminobutyric acid type A receptor subunit beta3): implicated via orthology, IEA based on Gabrb3 (Mmu)

Disease: Lennox-Gastaut syndrome
A childhood electroclinical syndrome that is characterized by frequent seizures and intellectual disability that present in early childhood.
Identifier: DOID:0050561
Synonyms: childhood epileptic encephalopathy with diffuse slow spikes and waves; epileptic encephalopathy, Lennox-Gastaut type; Lennox-Gastaut syndromes; Lennox syndrome; macrocephaly and epileptic encephalopathy
Parent terms: is a childhood electroclinical syndrome
